GOBP_POSITIVE_REGULATION_OF_INTRINSIC_APOPTOTIC_SIGNALING_PATHWAY
Homo sapiens, MSigDB 2026.2.Hs, GO biological process

positive regulation of intrinsic apoptotic signaling pathway

Exact source: GO:2001244

Members (51):
- CAV1 (caveolin 1)
- GSDME (gasdermin E)
- MCL1 (MCL1 apoptosis regulator, BCL2 family member)
- S100A9 (S100 calcium binding protein A9)
- STYXL1 (serine/threonine/tyrosine interacting like 1)
- S100A8 (S100 calcium binding protein A8)
- MIR15A (microRNA 15a)
- BCAP31 (B cell receptor associated protein 31)
- RPS7 (ribosomal protein S7)
- CLU (clusterin)
- TP53BP1 (tumor protein p53 binding protein 1)
- PMAIP1 (phorbol-12-myristate-13-acetate-induced protein 1)
- RPL26 (ribosomal protein L26)
- FIS1 (fission, mitochondrial 1)
- BBC3 (BCL2 binding component 3)
- UBB (ubiquitin B)
- PDCD5 (programmed cell death 5)
- TAF6 (TATA-box binding protein associated factor 6)
- NUPR1 (nuclear protein 1, transcriptional regulator)
- TP53 (tumor protein p53)
- NCK2 (NCK adaptor protein 2)
- MIR27B (microRNA 27b)
- SEPTIN4 (septin 4)
- MSX1 (msh homeobox 1)
- SFPQ (splicing factor proline and glutamine rich)
- NKX3-1 (NK3 homeobox 1)
- NCK1 (NCK adaptor protein 1)
- BCLAF1 (BCL2 associated transcription factor 1)
- FBH1 (F-box DNA helicase 1)
- BID (BH3 interacting domain death agonist)
- EIF5A (eukaryotic translation initiation factor 5A)
- BCL2L11 (BCL2 like 11)
- SOD1 (superoxide dismutase 1)
- VNN1 (vanin 1)
- BAX (BCL2 associated X, apoptosis regulator)
- MYC (MYC proto-oncogene, bHLH transcription factor)
- BECN1 (beclin 1)
- LCK (LCK proto-oncogene, Src family tyrosine kinase)
- BOK (BCL2 family apoptosis regulator BOK)
- SIRT1 (sirtuin 1)
- ADCY10 (adenylate cyclase 10)
- MIR16-1 (microRNA 16-1)
- MIR186 (microRNA 186)
- NACC2 (NACC family member 2)
- SIAH1 (siah E3 ubiquitin protein ligase 1)
- RPS3 (ribosomal protein S3)
- RNF183 (ring finger protein 183)
- NHERF1 (NHERF family PDZ scaffold protein 1)
- FBXW7 (F-box and WD repeat domain containing 7)
- MMP2 (matrix metallopeptidase 2)
- DDIT3 (DNA damage inducible transcript 3)
